ARMCX2 (Homo sapiens): relations recorded in curated interaction databases

ARMCX2 interacts with AKAP1 (BioGRID) [PMID 34079125]; CHCHD3 (BioGRID) [PMID 31536960]; EXD2 (BioGRID) [PMID 32877691]; EZH2 (BioGRID) [PMID 27634302]; FIS1 (BioGRID) [PMID 32877691]; IMMT (BioGRID) [PMID 31536960]; KTN1 (BioGRID) [PMID 31536960]; LRRC59 (BioGRID) [PMID 31536960]; LYAR (IntAct/BioGRID) [PMID 30021884]; MAD2L2 (IntAct/BioGRID) [PMID 29656893]; MAVS (BioGRID) [PMID 32877691]; NDUFA2 (BioGRID) [PMID 31536960]; NDUFA7 (BioGRID) [PMID 31536960]; NDUFS1 (BioGRID) [PMID 31536960]; NDUFS4 (BioGRID) [PMID 31536960]; OCIAD1 (BioGRID) [PMID 32877691]; OPTN (BioGRID) [PMID 31723608]; PLEKHA4 (BioGRID) [PMID 31091453]; PRKN (BioGRID) [PMID 35256949]; RHOT2 (BioGRID) [PMID 32877691]; RHOXF2 (BioGRID) [PMID 21516116]; RMDN3 (BioGRID) [PMID 32877691]; TOMM22 (IntAct/BioGRID) [PMID 29568061]; TULP3 (IntAct/BioGRID) [PMID 23414517]; VIM (BIND/IntAct/BioGRID/HPRD) [PMID 15383276].
ARMCX2 interacts with WFS1 (BioGRID) [PMID 31536960].